# Coffin-Siris syndrome 5

Organism: Drosophila melanogaster
Source: Alliance of Genome Resources disease annotations
Evidence codes: IEA electronic annotation

A Coffin-Siris syndrome characterized by delayed psychomotor development, intellectual disability, coarse facial features, and hypoplasia of the distal phalanges, particularly the fifth digit that has material basis in heterozygous mutation in the SMARCE1 gene on chromosome 17q21.2.

Associated genes (1):
- Bap111 (Brahma associated protein 111kD): implicated via orthology, IEA based on SMARCE1 (Hsa)

Identifier: DOID:0112368
Synonyms: CSS5
Parent terms: is a Coffin-Siris syndrome
